# hypomyelinating leukodystrophy 4

Organism: Xenopus laevis
Source: Alliance of Genome Resources disease annotations
Evidence codes: IEA electronic annotation

A hypomyelinating leukodystrophy characterized by autosomal recessive inheritance of hypotonia, nystagmus, psychomotor developmental delay, and severe hypomyelinating leukoencephalopathy that has material basis in homozygous mutation in the HSPD1 gene on chromosome 2q33.

Associated genes (2):
- hspd1.L (heat shock protein family D (Hsp60) member 1 L homeolog): implicated via orthology, IEA based on HSPD1 (Hsa)
- hspd1.S (heat shock protein family D (Hsp60) member 1 S homeolog): implicated via orthology, IEA based on HSPD1 (Hsa)

Identifier: DOID:0060789
Synonyms: HLD4; MITCHAP60 disease; mitochondrial HSP60 chaperonopathy; Pelizaeus-Merzbacher-like disease due to HSPD1 mutation
Parent terms: is a autosomal recessive disease; is a hypomyelinating leukodystrophy; is a mitochondrial metabolism disease
